negative regulation of DNA recombination at telomere
Candida tropicalis MYA-3404, Gene Ontology annotations

Any process that stops, prevents, or reduces the frequency, rate or extent of genetic recombination within the telomere.

Identifier: GO:0048239
Synonyms: down regulation of telomeric recombination at telomere; down-regulation of telomeric recombination at telomere; downregulation of telomeric recombination at telomere; negative regulation of telomeric recombination at telomere; suppression of telomeric recombination at telomere
Parent terms: is a negative regulation of DNA recombination; is a regulation of DNA recombination at telomere
Aspect: biological process
Evidence codes: IEA electronic annotation

Genes annotated directly (1):
- SIR2 (Sir2p): acts upstream of or within, IEA
